# Integral component of nuclear inner membrane

Organism: Homo sapiens
Source: Enrichr library Jensen COMPARTMENTS
Set type: proteins located in a subcellular compartment
Resource: http://compartments.jensenlab.org/

Genes (14):
ANKLE1, LBR, LEMD2, LEMD3, MAJIN, P2RX1, P2RX2, P2RX3, P2RX4, P2RX5, P2RX6, P2RX7, SUN1, SUN2
